# miR-551-3p (seed CGACCCA)

Organism: Homo sapiens
Source: TargetScanHuman 8.0
Method: default predictions from seed matches in 3' UTRs; a lower score predicts stronger repression

Members: hsa-miR-551a GCGACCCACUCUUGGUUUCCA; hsa-miR-551b-3p GCGACCCAUACUUGGUUUCAG

Cumulative weighted context++ score -0.4 or lower (2):
GALNTL6, HEYL

Score from -0.4 to -0.2 (6):
- ADGRL1 (adhesion G protein-coupled receptor L1)
- CTIF (cap binding complex dependent translation initiation factor)
- ERBB4 (erb-b2 receptor tyrosine kinase 4)
- MEF2C (myocyte enhancer factor 2C)
- NFIB (nuclear factor I B)
- RP11-644F5.10
